Organism: Homo sapiens
Source: Enrichr library NCI-60 Cancer Cell Lines
Set type: genes highly expressed in a cancer cell line relative to other lines
Resource: http://biogps.org/downloads/

Genes (142):
MAP1B NUDCD3 AKR1B10 DNAJB12 ASPH SETX SLC10A3 CASP6 PDLIM1 LPCAT1 SYNPO CNN2 BTRC DNAJB1 WWP1 GAD1 HOXD10 MAP7D3 TPM1 IQCK LBH CREB3L2 DNAJB6 DNAH17 NDRG1
PELO FSTL3 NPR2 PXDN MLXIP LOC642236 CNTNAP2 NINJ1 MMP24 CREB3 POLR1G TMCC1 GSTM4 SPDL1 NDST1 CD70 RNF128 ADCY9 MAP3K2 TSPAN13 ERV3-2 TERF1 SPATS2L PML ADORA1
CRYAB IKBKG CA12 AZIN1 CRISPLD2 GPR107 MAPRE3 UBA6 LOC157562 CDCP1 ASPM TUBA4A EPHX1 C1orf56 CIB1 CUL1 TRAM1 GORASP2 DND1 PLIN2 SMURF1 RRAD HOXA4 SLC2A1 CALD1
EIF5A AKR1C3 NCF2 GCLM CYREN LYN KDELR2 SLC30A1 DGKI LOC100286972 SKP1 GPRIN2 EGLN3 PCSK5 BMAL1 TRIM16 C1QL1 HINT1 MTDH STOML1 CCDC33 IRS2 LOC100287552 H3C11 HSPB1
ABHD4 TGFA HPCAL1 CFLAR GAL3ST1 ATP6V0E1 KLHDC10 RAI14 GPN1 IGFBP3 ATP6AP2 APOL1 PFKP SRC MSRB1 SEL1L3 PLAA EGFR TAGLN2 PCDHGB5 MSC SQOR FKBP15 RIC8A ENPEP
P3H2 ARHGEF5 SLC67A1-AS NID1 SELENOW ITPR3 JCAD TDP2 PPP1R13L CHST3 MET ATP9B ARHGAP1 IQCE KIF3C TRPC4 YWHAQ

Gene set: A498
